# H3K4me1_Brain Inferior Temporal Lobe

Organism: Homo sapiens
Source: Harmonizome dataset Roadmap Epigenomics Histone Modification Site Profiles
Set type: histone modification site profile
Association: gene-histone modification site profile associations by modification of histone near gene in cell or tissue
Measurement: histone DNA-binding by ChIP-seq

Genes (2165):
SFXN3 CXCL2 NOXA1 ADAM23 PYROXD2 NBPF1 ATG2A BLOC1S1 CAPZA1 RPP25L LOC100506178 RPL9 LOC648987 GTF2H1 DBNDD1 PRSS12 IMPACT PRDM10-DT PSMD4 LOC151484 PLXDC2 ARV1 PURA LOC400548 CDS1
MED7 INSM2 GALNTL6 SH2B1 HSD11B1L ELOVL2 ACY1 ADAMTS12 IFT20 OIP5 DHDH NUP85 FLRT2 PPM1J CEACAM1 LGALS17A MIR18A ATXN7L1 KCNJ5 NOP14 METTL17 NEURL2 PRMT1 BLTP1 CTC1
POLDIP2 PQBP1 ATP6V1C2 FAM47E-STBD1 C5orf52 RHO FRK ERAL1 ADAMTS16 GNL2 PNPLA3 HECTD1 OTOP2 LINC00323 PLAU SERPINB8 MTA3 E2F5 PCSK4 REEP3 RXFP3 CCDC15 EFCAB13 CCDC25 HIGD2A
R3HDM1 EREG C6orf132 CPZ SPACA9 DNTTIP1 ANXA2P2 PSMG1 PATJ SEC61B LIAS DGCR5 CMPK1 CC2D2B APLF CFAP418 GAS2L1 NDUFV1 PCDH8 BCAT1 GRK4 NEUROG2 FAAP100 LOC100130238 PRMT3
NME3 IMMP1L DGKK MRPL20 GPSM1 CITED1 ERVMER34-1 LOC150776 GRIA1 HGF ACOT8 ANKS3 MIS18A PIGB EMSY RNF208 FAM3A CASP6 SLC12A8 PHF10 FLJ45513 HS3ST3B1 ENO4 IQGAP3 MIR1289-2
RGS2 CYB5D1 MRPL39 CYP1A1 AGPAT3 OSGIN1 ACAD8 DENND2C ACTR10 COPS7A RGS10 RPGR AUP1 DLG2 CUTC CXorf58 RGS11 NUPR1 HOXA13 CETP CTIF DOCK7 RPL27A BANF2 PPDPF
POP4 MIR3911 LOC728743 ADRM1 RIDA ESRP1 LOC554223 HIGD2B ACAP2 FUT8 REXO4 PRELID1 CFAP210 MINAR1 AGTRAP NMU ALDH1B1 GPR6 AGPAT4-IT1 AKAIN1 BLVRA MAP1LC3B2 MED23 SDSL PDIA5
PLEKHD1 COG1 SETD9 PCDHB1 MAP3K6 LEPROTL1 CFAP36 LOC729506 EXD3 PTCD3 OCIAD2 FNDC1 P2RY2 KCNE3 IGF1 MTNR1A ATG9A CDR2L MRPL2 PTRHD1 CDK7 LRRCC1 ALK PRPF4 MPV17L2
KIF5A ING4 PARP14 RRP1 ENTR1 MLLT6 MZT1 LOC100379224 KLF4 NSMCE4A FRZB NEDD4 ADSS1 AKR7A3 DNAH6 C1orf159 GAL3ST3 BTN2A2 CFAP65 RWDD4 BRCA2 PPFIA3 CYP4F11 KLHL26 SLC16A13
NCOA3 NBR2 PRKCH CPVL POP1 CNTNAP1 ANKDD1A HRH3 C17orf75 NXNL2 PSMA2 AGK HAUS6 LOC286189 FBH1 ABHD1 MRPL16 ANAPC11 ADAMTS15 PLEKHA8 NELFB MTRFR PSTK MCC MED18
C19orf48P FGF5 DENND10P1 GID8 PGAM1 DRAM2 KDM6B GPR39 PSMC4 FABP7 ARHGAP32 RIOK2 IL7 NPBWR1 BIN3 LRR1 MCMDC2 RORB NHLRC1 PMAIP1 HES4 HJURP GNG11 KLHL33 RIMKLA
COLQ CRELD2 ABHD8 CNOT9 RAB24 RAC3 ERC1 MATR3 CYS1 MYOM1 ARRDC2 HPSE PARD6G ACTR3C RHBG BIK NFE2L3 SLC16A8 LHFPL3 MAN2B2 PARD3B AP3B2 RBPMS PACS1 GGACT
NUP35 MKI67 MVB12A HAGHL LY75 FRAS1 PPP4R1L LINC00235 CYP4F3 GPC5 CCT6A PLA2G12A ELF3 EIF6 MATCAP2 OBI1 PER3 EEF1G RBM15B DCHS2 CDT1 SLEAR RAD54L2 LETMD1 MARCHF1
MEOX2 ATOH7 LMNTD2 LHX1 RPL18 IZUMO4 IL10RA GPR61 DSCC1 QPCTL MIB2 NOPCHAP1 RIPPLY2 MCTS2 ERI1 PLA2G4C RPL26L1 YJU2 DOCK3 PENK GABRA4 KLHL35 NRIP2 MAST2 DLL4
PGGHG FAM78A SCG3 CEP55 DCUN1D3 C7orf57 CLYBL ABRAXAS1 HAP1 MAMDC2 FAM161A CCDC124 KLF5 CHMP5 ITPA CASTOR1 MIR103A2 METAP1D TOGARAM2 CLUHP3 EFCAB12 RPL21P44 NIT2 LIMK2 SPACDR
PIP5K1B RBSN RARRES1 FMN1 NRF1 DNAJC28 AGBL4 RASSF5 MIR3136 LVRN MUTYH APBA2 GCSH AK8 ADGRF3 FANCF MYL12A DDX51 MYO10 DHX35 PRXL2C ARFGAP1 ABHD3 PDZD11 C2orf15
MIR22 SLC12A3 CENATAC MIR193A PROSER3 SELENOW EIF2D BRCC3 SETDB1 RPL36AL FDXR DEF8 NPTX2 DPP3 MIR4787 FZD10 LOC728392 KIAA0513 GHR GAPVD1 ATP7B GOLM2 HELB POLR3K SLC71A1
RAPGEF5 JMJD4 ARHGEF28 FOXG1 ALLC FAM163B SKA1 RRM2 CDC26 BTBD17 DNALI1 CYTH1 MOCS3 MIR4762 MMGT1 MTO1 MIR4519 DTWD1 ATG2B ALG12 PACSIN3 LOC375196 GLIPR1 EML3 PARD6B
CFAP92 ALKBH6 RRP7BP IDH3B CISD2 SLC75A1 APAF1 NKX2-3 LYSMD3 BBS12 H4C3 CIBAR1-DT BCAS3 AGGF1 ARHGEF10L PRIM2 SHFL GOLT1B HSPE1-MOB4 C6orf120 SHISA2 FBF1 SGMS2 CHST14 CCNG2
AFG3L1P QTRT2 INAVA LSR FABP5 HS3ST5 HAUS5 ITGA8 IFI44L GGN MAU2 PRDM6 GPR139 EEF1AKMT3 COL5A2 MT1DP MIR1469 ERMARD KDSR PODNL1 DLEU7 PHF19 KIF4A MBLAC2 HMGA2
ADRA1B FGF2 MED20 LMO3 GABRA1 LHX6 LINC00575 PPP1R13L ALOX5 ARRDC1 ABCB4 MORC2 ALDH1A2 GOLT1A NWD1 EXOSC6 C8G DMAC2 ANKRD27 CLUL1 COL8A2 NAA20 METTL26 ABCA2 FOXJ1
PRKDC INPP4B ATP6V1D SCP2 SH2D4A GEMIN7 MRPS26 CDH3 DMRTA1 ETNPPL AFG1L PRDM1 PDP2 PRECSIT GRN PI16 ADRB2 OIP5-AS1 TMT1B GTF3C6 ABCB7 L3HYPDH DGAT2 DDN NUDT17
MRPL9 CCDC97 SIRAL2 RNF152 REEP6 MKS1 BLOC1S5 ERI2 DKK1 SLC9A3-OT1 MVD AAR2 CMYA5 FERD3L LYRM1 BABAM2 SPOUT1 FAM151B DCTN5 GABRG1 DOP1B CPED1 LOXL1 MIR3160-2 TMEM267
MATN3 ALOX15 C3orf80 DUT NUDT15 GTSE1-DT ESPL1 MTNAP1 CCDC134 MFF NOC2L QRSL1 CCDC59 FREM3 NUP43 LRRC55 ATAD3B NUF2 MIR199A1 NPNT MCM2 LGMN GALNT14 DHFR PCBD1
DCTPP1 COQ9 CHN2 CD2AP CALD1 NT5M HSPB6 BACE1 RETREG2 MYOZ2 C10orf105 ANKRD36BP1 POLR3G PRSS33 FAM107A TRIR RPL24 DNAAF8 BNC2 FERRY3 SDF2L1 MIR195 SCN5A RAPGEF3 ITGAE
CCDC38 FLJ13224 LOC100270746 FHOD3 GIN1 CCDC121 LOC344967 LOC100507250 CCDC177 SEPTIN10 SH3YL1 PHETA1 MAK16 C1QTNF2 CTRB1 MRPS18C NOP14-AS1 CEP131 PABPC1L LOC100131655 CMC4 NDUFAF8 CTSZ PEX13 GRIN2D
AARS2 MIR4720 SERPING1 BICC1 B9D1 NUBP1 RAB2B CARD19 FHAD1 IFT22 LOC100499489 ORAI3 RHBDF1 HTR7 SCNN1B CCDC47 NAPRT RNF25 PRKCSH RBIS DNAAF1 MAMSTR CCDC149 CENPF HRCT1
BRD7P3 BHLHA9 MRPL38 DIO1 MYL6B CLN6 PIMREG HYI DUSP4 RAD18 DMWD PDE1C DISP2 MYO3B BTN3A3 AK7 GNL3L LOC148413 AQP5 PPARGC1A FNBP1L RASSF7 QNG1 MPP4 CEP135
FBXO27 HMGN2 EPG5 PLEKHG5 PICALM GSTP1 FN3KRP MAPRE2 NEDD1 LOC100505835 SCRN3 CCDC144BP C5orf34 LSM3 DLGAP5 MST1R FOXE1 NEFM NEIL1 GON7 LRRC23 C1RL FBXW7 SNU13 ABHD5
PSMA1 MIR1248 CPNE7 CEP78 KCNA3 H2BC8 POLR3D CYP46A1 LOC730101 PDE10A ENTPD5 MAP4K3 MTCP1 CPEB1 CRPPA PDZRN4 H2BC15 MVK SLC10A7 FBXL9P GTPBP4 CLPTM1 PDCD2L AGTR1 ROMO1
CLIP1 BCAM PDSS1 MICU3 GPR12 ADTRP RABEPK AUNIP CFAP20DC FSBP MIR4753 METTL14 FHL2 MBOAT1 PSTPIP2 ABCD1 PRRT4 GREB1 C18orf54 CFTR PLCXD1 MTIF2 LRRC45 POLR3F OFD1
MME RMND1 MAP1LC3C NANP MIR4441 FGF14-IT1 SH2D6 ANKRD29 CENPH CTSK KIF26A NUP93 MRPS30 H2BC12 GLB1L2 GABRA2 EMP1 GRIN3A PAF1 ACTL6B ADAM33 BET1L ATP8B1 PRRG4 CFAP100
EXOC8 LOC440461 DNM3OS OR1N2 CKS2 SH3TC1 ING5 FLJ33534 SFTPC MPHOSPH10 PC HSDL2 CEP76 SGCD KANK4 C6orf118 DNAJC19 MSRB1 GRINA AIRIM NME6 CFL1 ADIRF DRG1 DIS3
FBN2 ATOH1 PLRG1 MIR4534 BKGD SARAF ELN IL21R RBFA HTRA2 NSMCE2 CD8A AHI1-DT ARL6IP1 FAM181A-AS1 RNU11 ALG8 DEPDC1 ELP4 PTDSS2 EIF1AD CYP2J2 PBX4 MIR4797 GREM1
ATRAID KDM3B COX5B EEF1AKMT1 PTHLH RFXANK GPR176 RPS15AP10 RABL3 AS3MT MOCOS LY75-CD302 FIGNL1 FAHD2A PLAT DUSP1 ETFRF1 BRCA1 KIAA0586 FBXO30 HLCS C1QTNF6 HPX MIR141 RPL15
BLM EXOSC9 GUCY2EP CENPP CD44 ATP13A2 CTR9 PUS10 MUL1 CLMB SCGB1C1 CFAP61 VPS50 C12orf60 KIF27 ADAMTS7 MOS VCF1 RABIF LYPD3 SERPINA5 LINC02393 SHC4 OR2T4 COLCA1
ACOT2 MSRB3 ANKRD24 PRDM10 KCNJ5-AS1 PON2 COQ6 PCNX2 RNASEH1 CEP350 PLPP5 ACSS2 DENND1C ATP5PD ANG NAA38 PRMT8 KANK1 IL13RA1 SFXN2 JOSD2 DRAXIN NKX3-1 KAT5 PAXBP1-AS1
PGM2 LINC00612 ALDH5A1 GLMN GMEB2 PXT1 STUM GPAT3 MIR601 CDCA7 NDUFAF2 RPL7A GMEB1 BPHL CEP72 NARS2 CD109 BCKDK KCTD19 IDNK SHCBP1 FAM50B FRRS1L ANO10 LINC00467
ERICH6B IFT57 BATF2 ITM2A HPDL EBF2 EFCAB6 NLRP14 MGAT2 EPB41L5 GABRG2 HSPA13 HEXIM2 ARL6IP4 HRAS FOXL2NB GZF1 MIR1204 KIRREL2 MIR26A1 LOC285626 NT5DC2 RTF2 MMACHC CENPU
LINC01621 HTR2A MPI RBM18 NUCB2 MIR4796 DSP EXPH5 NXN OSR2 SHISA5 F2RL1 CDKN2B-AS1 WASHC5 DVL2 PDP1 NAA80 HSD52 C8orf44-SGK3 MAN1B1 RFX2 GPALPP1 ADRA2B CIMAP3 DNAL1
HAAO CCNA2 DDB2 CHMP4A HOXC8 CDC25A PIGZ NUDCD1 DDX60 FARS2 POC1A RASSF3 ING3 ALKAL1 JPH2 DELEC1 ABCA15P CORO2A CCT6A2P ECI1 CDNF NEU1 RERG KIF15 HLA-H
MMAA CLCF1 KPNA2 RAVER1 MIR3183 CRYBG1 FLT1 APOBEC3B PRC1 BLTP2 C8orf33 COX11 MAST1 DDX19B SCN3B CC2D1A DNAH8 ANKUB1 G6PC3 PTCD2 CXCL3 COL25A1 PAICS KCNJ8 INHBB
KCNQ5 DPY19L3 GTF2H3 CFAP126 ATXN7L2 EFNB3 RNF41 MACROD1 FKTN ARHGEF12 HCG25 ARHGEF26 CCDC170 MIR4530 PEX11G NPPC ACHE H2AC17 FLYWCH2 KCNK13 BLOC1S1-RDH5 NHSL3 ACACA CDK2 NOL3
EFNA2 DAPL1 LOC283731 GLOD4 CYP4F12 DEDD2 GALNT1 OGDH LRRC28 IKBIP RSL1D1 RAMAC GRIK3 MTG1 C10orf95 OSGEPL1 NPBWR2 DPM1 CAPS2 RNLS BRME1 PIGY FBXO48 PARP6 IRAK4
EPHA6 KIF2C SGO1 DOC2B SEPT5-GP1BB CFAP299 CNPY1 C4orf46 NQO2 LOC645434 PHOSPHO2 NOL4 CDR2 ETFDH SELL KRABD4 EIF2S1 CKAP2L PUS1 NICN1 H2BC17 HMGCS2 DAND5 DTWD2 FAM111B
IL12A THAP12 MIEF2 PODXL GAL3ST4 LRRC52 KCNMB2 SERHL2 FBLN5 NAGPA RBM20 DBN1 BCRP2 CDCA4 DEPDC1B DRC9 RDM1 LPIN3 IGFBP3 NUBP2 DHRS12 PDCL3 PLCE1 KLRG2 DMRTA2
NXPH2 PITX3 CENPBD1P POLR2K NDUFAF1 ORAI2 CTSH IGF2BP2 HAS2 BBS4 RHEBL1 AQP4 POM121L2 CDC20 CCNQ S1PR1 BTBD9 RBL1 ALX1 PVT1 MIR128-1 CXCL12 ASCL1 ABHD13 DGKG
MIR320A GGT5 VMA22 LSG1 CR1 ALDH3A2 SLAMF8 MYADM LTBR MAP4K2 GLRA4 POLQ GEN1 MIR665 APOBEC4 SCIN PCSK7 CHCHD6 GUCY1A2 AHI1 RBKS PSPH RPL30 ELOVL3 PMF1
SCNN1G ROBO2 ATP8B2 MIR3178 FIGLA GOLGA1 MKNK2 FRMD3 NSL1 APOM ABT1 EML5 ADAMTS3 DDIT4L POPDC2 METTL8 FANCI ANKEF1 PMF1-BGLAP DNPH1 COPA MIR4792 CHRNA5 LOC389705 PCCA
ADAP2 CMAHP CALB1 CFAP69 CDK5RAP3 PRR29 GRIP1 INO80 PDE6B CDH18 ANKRD6 SENP1 MIR4706 CAMK2N2 HBM CFAP263 AMBRA1 CCDC180 CADPS2 EPHA10 DOK4 ODR4 PTPMT1 POLD3 DIS3L
MRPL58 GTF2E1 OPHN1 MAN2C1 KIAA1143 RFX8 FAM185A GUCY1A1 POMP PDGFRL ITGA1 AGA FOXRED1 LIMK1 PALM3 GLIPR1L1 PBK RASAL1 HELQ FAM201A ERLEC1 FSTL5 MYLK4 CTCF DPYSL3
RNF43 SIX5 KCNK9 FOXI2 HOXC10 PIBF1 DNA2 BRIP1 SCRN2 DPCD RIBC2 SGTB NPPA EOLA1 ABCA9 C15orf40 CYP24A1 MBD4 OSMR FOXQ1 CD58 METTL18 RFK RTN4IP1 LOC730668
HEMK2 DGCR6L PLK5 PAN2 MTHFSD C20orf96 LOC100268168 PWP1 MCM5 LOC100652768 PPP2R5C H2AC8 CA3 MMP28 F5 ERC2 CHCHD4 CCBE1 IL10RB ORC2 DDX11 NR4A3 ANKRA2 CETN4P PPP1R13B
NUDT8 MIR4323 IQGAP2 MIR17 MELTF TOP6BL GGT1 CIMIP5 PMM2 RNF217 NUSAP1 LRFN4 LIN9 PLEKHA1 PLXDC1 LRWD1 MZT2A MCEE MIR152 OXLD1 G0S2 GNA14 LINC00574 NME7 PLAAT5
GRHL2 MAGI3 RNF123 IPO9 SCYL1 MATN2 POLR2A RAB1B CNTLN DTNBP1 MRE11 DHX57 DUSP2 QRFPR DNAI7 HPS5 PLAG1 IGFBPL1 BORA AURKB WDR97 LRFN5 PLCD3 MAP3K13 RUVBL1
RHBDL2 ESPN CTSV ADAMTS20 GGH GALNT18 ALKAL2 OTUD5 BTN2A3P NEURL1 RBM7 NRIP3 MSANTD1 NFIB PCED1A PIAS3 PUS7L HOTTIP EPB41L4A FAHD2B CCDC175 LOC400620 BTBD10 LIME1 BMI1
PPCS PKP2 BOLA1 RIN1 LOC100505715 FGGY NOL8 RPAP2 EIF4E2 PARPBP PRKCD KDM1A FAM20A ASB16-AS1 KCMF1 ACSF2 IFT38 STMP1 ART5 GPATCH4 ANLN ARK2N MIR4426 KCNG3 ABCA7
SHD CYFIP1 EIF5 PA2G4 MCIDAS PLK4 PELO HCRTR1 BCCIP CHMP1A LOXL4 RACGAP1 MPST CIB2 SEMA6D CEP162 SMIM26 ANXA3 COL4A4 POP7 ATF2 MYBL1 CACHD1 CNTN6 FETUB
LINC00310 SERP2 CYB561 KY RPP25 C16orf46 CACNA2D2 CAPN15 BTBD19 KIF20B ABCC4 FUBP1 RIC1 MSL1 DIRAS1 SCGB2B3P RNU6ATAC LOC100505716 PRTG PTGES SLC13A3 GNAL IRF4 LOC653486 BAHD1
CMPK2 ISYNA1 LIMA1 ME2 MCF2L2 LAMB2 SHISA3 CNTNAP2 LRRTM2 BDKRB2 CPAP SGPP2 MAN2A2 ARMC3 IFI30 PERP ECE2 RNF44 PAFAH2 PGM3 CIAPIN1 RPAP3 ERGIC3 C1orf174 RTL9
RAB4B-EGLN2 RNASE4 BUB1 EIF2B1 RAET1K CHRNB2 PDCD2 RGS4 DYRK3 FAM229B RGS5 SCLT1 ALG6 ITGB3 DUSP12 LARS2 LMBR1 UTP4 RNGTT IL6 RFC3 NCOR1 PITPNM1 LYN GATA2
PEBP4 SELENOV PPIH COBLL1 HOMER3 ENTREP2 GINS4 FGF14 CDKL2 DNAJB5 PSMA5 C19orf44 PLOD3 CRISPLD2 RAI14 CDH20 SART3 BCAN COL13A1 CLOCK SH3GL3 DNAJC17 ADAMTS19 MIS12 PROK2
GYPC HOXA11 JKAMP HAPLN1 EID3 BUB1B DCT SCN9A ESR2 EVC2 GPR161 MIX23 DLK2 INPP5F COL11A1 SETDB2 PRDX6 COXFA4L2 NMNAT1 RECQL ADRB1 EPB41 MPND HNRNPUL2 MCM10
SETD5 APRT MED19 PEMT LOC339593 RFC5 LOC728730 POLR1A APOL6 ERN1 MTRF1 MMAB DLL3 BIRC5 HDHD3 GDAP2 LAMA3 FSTL4 ARIH2OS C1orf74 RSPO3 MRPL12 ALG2 LRRC3B PLA2G7
MOAP1 BMP8A PDK1 CRLS1 GSDMD MDK HMCN1 PEF1 MIR9-1 CRYBA1 LOC574538 SFR1 MIOS OXNAD1 CBX5 PLA2R1 GBX2 ME1 LMCD1 CDKN2A-AS1 RAB27A RHOJ REL GJB2 FHIP2B
PRLHR MARCKS CENPE ITGBL1 ADAMTS6 LOC81691 DNAJB14 KCNH8 MAD2L2 AGBL5 BRD1 PCSK1 CCT6B NAV2 H2AC11 POLI SPRING1 NWD2 CEP41 KLHDC9 BATF3 EPOP GPR52 PDE7B APOO
GPC2 ISLR2 FLJ30679 INSM1 CTSA PHC1 PTPRR CASC15 CCND1 EPHB2 H2BC11 GPR150 ERCC8 ACTL6A COL24A1 SIM2 MELTF-AS1 HK3 OAZ3 GALNT5 BMS1 PPP2R2C ATP8B3 ADORA3 RTN2
CA5B MICU1 MCM4 PHLDA2 CIRSR FAM24B CHTF8 SNHG28 ADAMTS18 NUP107 EFCAB7 GFRA3 PMEL LOC339807 ACVR1 AP5Z1 AKAP7 DDO PTPRZ1 FZD2 ACTC1 MEF2B SIX6 MAD2L1 NXPH1
PSMD5 KIF6 KCNH3 DROSHA INPP1 COL4A3 MT1X RBM19 EGFEM1P H2AC15 FDX2 PDZD7 CNPY2 DYNLRB2 DNAH11 RWDD3 PLPP2 LIG4 PRSS54 MIR3651 GALNS SDE2 EMD TWNK ACAD9
PFN4 MIR4479 PLAC9 C10orf67 BANF1 HSPA14 TLCD3A PSMC3IP GCH1 KDR BRIX1 B4GALT2 PALB2 RGS9BP B3GALNT1 NQO1 ASB3 APBA3 LINC02381 PTGER2 DZANK1 BBOF1 LINC00526 AGPAT5 MIR4691
SLC33A2 CAP2 C8orf44 PCLAF DMPK PM20D2 CIT ADGRA1 SGO2 COPG2 CPSF4L CCDC150 CHRDL2 ABCC8 LMF2 MNX1 SEH1L SH3TC2 NUDT6 MFAP1 ACADS DPH6 FAM184B IRX3 PRDM13
ACADL ITIH5 NXT1 BCS1L ANAPC15 LOC399815 RBM11 LOC554206 PTGER4 LOC154449 GINM1 ACOX2 ALYREF OSTM1 PIK3AP1 ERAP2 RBM47 CBY1 PSMG3 NFKBIZ DBF4B C4orf33 C5orf22 NUFIP1 COPS8
CALB2 NLN MPPE1 PLIN2 MIR139 MIR19A NIFK SYNE3 HERC5 MIR661 PRLR CIART CA13 LRP10 NSUN5 DGKA C1orf53 M6PR CCDC43 ADAM12 FIBP MRPL55 NIPAL2 CEP15 C19orf73
RAB3C DNAJC10 OASL GALM RPS6KA2 CCDC137 GLYATL2 QARS PAXIP1 KCTD11 NUDT16L2P ADPRM MGMT CACNB1 NDUFB1 NCAPG2 PCGF2 DDX46 HASPIN NEK3 GUF1 HSPD1 CSTB NDNF HS6ST3
SELENOI FTCDNL1 IFI44 RPL13 HSPE1 MGC2889 RAMP3 HIBADH MRPL43 BCO1 DKFZP434A062 IRF5 PRKCQ ATAD3A H2AC16 SCAP DORIP1 EBF4 LPL LOC100130950 ASAP1 LAMTOR5 DLGAP4 GAS2L3 NOL11
ATF1 KIF18B CALCB CFAP70 LOC644554 SLC10A6 ASB8 MIR1284 NAV2-AS4 DCPH1 BEND4 BLZF1 DOCK9 ARHGEF26-AS1 GALNT12 H2BC6 NPHP1 MIR4791 RELA MYCNOS NDUFS8 RTKN2 RBMS2 KATNAL2 ANKRD26
FAM24B-CUZD1 FANCE HSPB3 LINC02817 DESI1 ANKS1B PIGS RAB40C RABEP2 CCKBR CC2D1B HYAL3 RAB27B CMTM7 CFLAR-AS1 GATA6 CA14 ADGRB1 PIP EGFLAM TEDC2 POU4F2 FAM3C NALF1 RAD1
CLMP MIR20A ADRA1D FABP3 MIR4256 MIR4785 P2RX6 FANCA MORN2 DDX27 DNAJC2 GATB PCDH17 NDUFB5 MRPL32 MTX3 NGDN PRXL2A LOC200726 DYNLL1 GIPC2 IQUB MREG FGF10 PAWR
LINC02908 FAM161B NEK2 DCLRE1A RFX6 HHIP IDUA POLM PIGW CCR1 DNAJC4 ZNF473CR RBM8A RTTN CCDC191 ACBD4 NKX2-5 SCAMP5 HELLS NAT16 LSM14B HNRNPUL2-BSCL2 MIR4657 SCUBE2 KIRREL1
IKBKB ANKRD49 NCSTN ALG1 COL14A1 GPRC5A SH2D5 CIBAR1 FOXL2 E2F2 NDUFB2 LOC253573 CHUK FAM89B IFT27 CD274 CSPP1 LOC100506474 CSK NCK1 RITA1 APEX2 PRORP FHIP1A ARL3
CYBRD1 SCO1 MED29 PHKA2 CYP1B1 DHDDS RNF126P1 FAM149A SERF2 POLL NOL10 POPDC1-AS1 ADAMTSL1 CDH6 ALPL CCDC39 METTL2A GALR2 DOC2GP CEP152 MAPKAPK5-AS1 PDE3A LIN28A ITPRIPL1 EGR3
HOXA11-AS SGSM2 JPH1 PIF1 HSDL1 SAP130 DRC2 SLC16A9 G6PD TCIM DNMBP-AS1 ARSA PHOSPHO2-KLHL23 DHX38 BRINP3 DGAT1 RSPH1 LINC00473 BLOC1S5-TXNDC5 POLA2 PDE4D SLC67A2 CABCOCO1 GCC1 SCARA5
FAM227B NFS1 PPP2R5E ANO5 PPP2R3C CENPO KRT83 CHSY3 RAB4B NPY2R ITGB3BP EXO1 F2R PNMA1 FGF7 CBX2 PLIN5 GTSE1 CPXM1 ARL6 BMP3 PFKM POLR1G ARFRP1 IFIH1
SHANK3 LOC100289650 BICRAL PPP1R42 PIK3R3 PARS2 GALNT3 NMRAL1 RALYL CEP85L NKIRAS1 ATRNL1 NEUROG3 WASHC3 NHLRC2 ABHD16B HPGD LINC00339 DENND10 LOC100499484 RPS6KB1 MCRS1 MTHFS CYB5R1 FREM2
FRMPD1 FAM86DP N4BP2 MIR198 PDZRN3 H2BC10 SLC19A2 PDX1 NEURL4 CCDC167 CFAP91 NUP50 QRFP PPP1R26 CCNB1 ARHGAP20 SAMD5 BPIFB2 MRPL4 FBXL15 HTR1A MIR4695 ABCD2 PPP1R1C NR2F6
NTN1 ALKBH4 MATN1 FBXL6 MGC72080 RAB36 MED12 BDNF AVEN BTN3A2 BPI PRKAA1 BCL2L12 TEPSIN NOM1 AVPR1B CCT2 RIMS2 NPS FAM110C GPR63 AQP3 PTCHD4 LIPT2 LYRM2
DDX47 MYBBP1A BYSL MEIS3 PTPDC1 GIT2 CHLSN CPSF2 METTL1 CLEC11A EPHA5 CHCHD7 EPDR1 LHCGR GLYATL1
